TG(20:5(5Z,8Z,11Z,14Z,17Z)/20:4(8Z,11Z,14Z,17Z)/20:5(5Z,8Z,11Z,14Z,17Z))
Homo sapiens, Harmonizome dataset HMDB Metabolites of Enzymes

Link: http://www.hmdb.ca/metabolites/HMDB55785
Set type: metabolite
Association: protein-metabolite associations by manual literature curation
Measurement: association by literature curation

Genes (34):
CES1 MOGAT2 CD36 LIPA APOB PNLIPRP1 MOGAT1 CPT1B PNLIP P4HB DGAT1 PNLIPRP2 DGAT2 LIPF MOGAT3 CEL PNPLA4 APOA5 CPT2 PLB1 LIPE PNPLA3 APOA4 LPL CPT1A
APOC3 SLC27A1 APOA1 LIPC CETP MGLL MTTP APOE LIPG
